sgs
Homo sapiens, Harmonizome dataset GeneRIF Biological Term Annotations

Set type: biological term
Association: gene-biological term associations from literature-supported statements describing functions of genes
Measurement: association by literature curation

Genes (23):
- CHGA (chromogranin A)
- FUS (FUS DNA/RNA binding protein)
- G3BP1 (G3BP stress granule assembly factor 1)
- DISC1 (DISC1 scaffold protein)
- SETBP1 (SET binding protein 1)
- CHGB (chromogranin B)
- HDAC6 (histone deacetylase 6)
- DHX36 (DEAH-box helicase 36)
- SCG3 (secretogranin III)
- PTPRN (protein tyrosine phosphatase receptor type N)
- SEMG2 (semenogelin 2)
- MAEL (maelstrom spermatogenic transposon silencer)
- RAB3D (RAB3D, member RAS oncogene family)
- SEMG1 (semenogelin 1)
- SCG2 (secretogranin II)
- EIF3G (eukaryotic translation initiation factor 3 subunit G)
- CASC3 (CASC3 exon junction complex subunit)
- EIF2S1 (eukaryotic translation initiation factor 2 subunit alpha)
- G3BP2 (G3BP stress granule assembly factor 2)
- TGFB1 (transforming growth factor beta 1)
- SKI (SKI proto-oncogene)
- TIAL1 (TIA1 cytotoxic granule associated RNA binding protein like 1)
- SND1 (staphylococcal nuclease and tudor domain containing 1)
